# Seminoma

Organism: Homo sapiens
Source: DisGeNET, curated associations
Class: Neoplastic Process

Associated genes (4):
- KIT (KIT proto-oncogene, receptor tyrosine kinase): score 0.40; ORPHANET; 1 papers
- HRAS (HRas proto-oncogene, GTPase): score 0.32; CTD; 1 papers
- ENTPD6 (ectonucleoside triphosphate diphosphohydrolase 6): score 0.30; CTD; 1 papers
- FGFR3 (fibroblast growth factor receptor 3): score 0.30; CTD; 1 papers

UMLS: C0036631
